DUXA (double homeobox A)
Homo sapiens, ChEA3, GTEx co-expression library

Content: the 300 genes whose expression follows the factor's most closely across GTEx samples

Co-expressed genes (300):
CALHM5 SUSD5 NOX4 NTF3 SLC25A34-AS1 OMD ASPN PPP1R14A MRAP2 PLS3 STK38L CHSY3 PRKG1 FBLIM1 TBXA2R FOXC1 C1QTNF2 ACTA2 FRZB LINC00310 COL14A1 PXDC1 WTIP FMOD ITGA8
PKD2 TMEM47 IGFBP7 CNTN4 CAVIN3 LINC00670 MFGE8 TAGLN FILIP1L MYO1D LTBP1 CCDC3 COL8A2 CDH13 MSC-AS1 ECM2 CSRP2 TNFRSF11B HRCT1 ITGB5 CPED1 FGF13-AS1 KCNA5 NXPH3 SMIM10
FOXC2 JAK2 MCAM CPXM2 PRELP CASC18 ESD ITGA10 LDLRAD4-AS1 ITGA11 TWSG1 PRDM6 HCCAT5 ANTXR1 DSTN IGFBPL1 EFEMP1 SCARF2 RSU1 RTL3 CRIP1 TRABD2B GGTA1P LINC01592 FOXS1
MGP ATP10A EXT1 PCDHB7 ADRA2C FBLN5 WWP2 C1QTNF7 ROCK1 ADRA1B LINC01449 AMIGO2 OGN CD151 LINC02544 LDOC1 KCNK15 TBX18 LDLRAD2 BGN C1orf54 TPH1 RNF180 FHL5 KCTD10
LINC02398 COL18A1 EFHD1 LGR6 ZNF362 CYB5R3 ATL3 FBXL3 RRAS FOXL1 LINC01611 LTBP2 HTR1B LETR1 PRDM16 HEY2 C12orf75 CCN5 CLIC4 AEBP1 ST6GAL2 COL8A1 ENOX2 PTGIS MBNL1
HAUS7 RASL12 NTRK3 CRIM1 ZFHX3 FLNA NPR1 TASP1 SULF1 EOGT LOXL1-AS1 COL21A1 CRLF1 RCAN2 UBA2 ACTN4 MYH10 CRISPLD1 PCDHB6 FRY SMOC2 GRK5 GLIPR1 SOD3 CMKLR1
CCN2 ACAN HDX SUGCT FIBIN MAN2B2 CASP12 CSPG4 MYLIP MIR497HG YAP1 PCDHB9 IRAG1 OLFML2B HAPLN3 TINAGL1 LINC01600 SNX18 RTL8B PLXDC2 CCDC107 MAP7D3 MSRB3 NBEAL1 CA5B
DACT3 LINC01615 PCDHB11 OSTM1 HMCN1 ALDH1B1 POGLUT3 PCSK7 MARVELD1 C11orf96 RBMS3 TPM2 ADAMTS10 NOTCH3 LOXL1 VCAN SNX7 PDGFA ERG SBDSP1 FRK PMEPA1 MFAP4 CCN3 EPS8
TIMP2 ARHGEF17 FCHSD2 PCGF5 C1QTNF8 PCDH7 PLD5 SELENOM GDF7 CCDC102A CNNM2 GULP1 TLN1 PABIR1 MYH9 DIAPH2 CTPS1 FAM180A SDK1 PDGFC SYDE1 ITGBL1 AOC3 GINM1 CCDC190
DACT1 ACTB PRSS23 SUN2 MYOCD PCDHB8 TMSB15B GLT8D2 IGFBP2 ADAMTSL3 SACS-AS1 JAG1 KALRN TM2D1 STIMATE MEGF6 UGGT2 SSR4P1 ACTA2-AS1 TAF5L MAP3K7CL ENAH COPZ2 SH3BGRL MYL9
RGS5 PDE5A PCDHB10 ADIRF MSC CRTAP SH3RF3 ESYT2 ROR1 SBDS LTBP3 MMGT1 PCDHB12 ZNF385D LBH KIF13A ART4 CYTL1 SAMMSON METTL24 VAMP4 METTL5 INHBA C1QTNF5 LHFPL6
FGF14 AKT3 MTMR2 PTPRG GPR20 RASSF3 SNX9 LATS2 NGF AEBP2 STAC LINC01450 RPS6KA6 SLC22A3 TBX2-AS1 NHS MED27 CFAP97 TNFSF12 TNS1 NAV2 ZNF704 RERGL MBNL1-AS1 CRTC3
